phosphoenolpyruvate carboxykinase activity (GO:0004611)
Mus musculus, miEAA, GO Annotations indirect mature

microRNAs (10):
- mmu-miR-329-3p
- mmu-miR-342-3p
- mmu-miR-362-3p
- mmu-miR-377-3p
- mmu-miR-466f-3p
- mmu-miR-466i-3p
- mmu-miR-466q
- mmu-miR-467f
- mmu-miR-669c-3p
- mmu-miR-7001-3p
